# Toll-like receptor 2-Toll-like receptor 6 protein complex (GO:0035355)

Organism: Mus musculus
Source: miEAA, GO Annotations indirect mature

microRNAs (9):
- mmu-miR-466q
- mmu-miR-5627-5p
- mmu-miR-124-3p
- mmu-miR-7017-5p
- mmu-miR-467f
- mmu-miR-669c-3p
- mmu-miR-362-3p
- mmu-miR-466f-3p
- mmu-miR-329-3p
